Organism: Homo sapiens
Source: Enrichr library GO Biological Process 2026
Set type: genes annotated to a Gene Ontology biological process
Resource: http://www.geneontology.org/

Genes (251):
AARS1, ABCE1, ABCF1, AGO2, AIMP1, AIMP2, APEH, ASMT, AURKAIP1, CDKAL1, CHCHD1, COPS5, DAP3, DARS1, DHPS, DRG1, DRG2, EEF1A1, EEF1A2, EEF1B2, EEF1D, EEF1E1, EEF1G, EEF2, EEF2K,
EIF4EBP2, EIF4G1, EIF5A, EIF5A2, EIF5AL1, EPRS1, ETF1, FARS2, FARSB, FASTKD2, FAU, FTSJ1, GADD45GIP1, GARS1, GATB, GATC, GFM2, GON7, GSPT1, GSPT2, GTPBP1, GTPBP2, HARS1, HARS2, HBS1L,
HEMK1, IARS1, IARS2, IGF2BP3, KARS1, LAGE3, LARS1, LARS2, MARS1, MARS2, MRPL1, MRPL10, MRPL11, MRPL12, MRPL13, MRPL14, MRPL15, MRPL16, MRPL17, MRPL18, MRPL19, MRPL2, MRPL20, MRPL21, MRPL22,
MRPL23, MRPL24, MRPL27, MRPL28, MRPL3, MRPL30, MRPL32, MRPL33, MRPL34, MRPL35, MRPL36, MRPL37, MRPL38, MRPL39, MRPL4, MRPL40, MRPL41, MRPL42, MRPL43, MRPL44, MRPL45, MRPL46, MRPL47, MRPL48, MRPL49,
MRPL50, MRPL51, MRPL52, MRPL53, MRPL54, MRPL55, MRPL57, MRPL58, MRPL9, MRPS10, MRPS11, MRPS12, MRPS14, MRPS15, MRPS16, MRPS17, MRPS18A, MRPS18B, MRPS18C, MRPS2, MRPS21, MRPS22, MRPS23, MRPS24, MRPS25,
MRPS26, MRPS27, MRPS28, MRPS30, MRPS31, MRPS33, MRPS34, MRPS35, MRPS5, MRPS6, MRPS7, MRPS9, MRRF, NACA, NARS1, OSGEP, OXA1L, PABPC4, PTCD3, QARS1, QRSL1, RACK1, RARS1, RARS2, RPL10,
RPL10A, RPL10L, RPL11, RPL12, RPL13, RPL13A, RPL14, RPL15, RPL17, RPL18, RPL18A, RPL19, RPL21, RPL22, RPL22L1, RPL23, RPL23A, RPL24, RPL26, RPL26L1, RPL27, RPL27A, RPL28, RPL29, RPL3,
RPL30, RPL31, RPL32, RPL34, RPL35, RPL35A, RPL36, RPL36A, RPL36AL, RPL37, RPL37A, RPL38, RPL39, RPL39L, RPL3L, RPL4, RPL41, RPL5, RPL6, RPL7, RPL7A, RPL8, RPL9, RPLP0, RPLP1,
RPLP2, RPS10, RPS11, RPS12, RPS13, RPS14, RPS15, RPS15A, RPS16, RPS17, RPS18, RPS19, RPS2, RPS20, RPS21, RPS23, RPS24, RPS25, RPS26, RPS27, RPS27A, RPS27L, RPS28, RPS29, RPS3,
RPS3A, RPS4X, RPS4Y1, RPS4Y2, RPS5, RPS6, RPS6KB2, RPS7, RPS8, RPS9, RPSA, RPSA2, RRBP1, RWDD1, SARS1, SRBD1, TNIP1, TP53RK, TPRKB, TUFM, UBA52, VARS1, WARS1, WARS2, YARS2,
ZC3H15

Gene list: Translation (GO:0006412)
